Organism: Homo sapiens
Source: DisGeNET, curated associations
Class: Disease or Syndrome

Associated genes (48):
- TTN (titin): score 0.90; CTD, GENOMICS_ENGLAND; 4 papers
- DMD (dystrophin): score 0.70; CTD; 1 papers
- SCN5A (sodium voltage-gated channel alpha subunit 5): score 0.70; GENOMICS_ENGLAND; 2 papers
- ACTC1 (actin alpha cardiac muscle 1): score 0.65; CTD; 0 papers
- TNNT2 (troponin T2, cardiac type): score 0.63; CTD; 2 papers
- MYH6 (myosin heavy chain 6): score 0.62; CTD; 1 papers
- TMPO (thymopoietin): score 0.61; CTD, GENOMICS_ENGLAND; 1 papers
- ADRB1 (adrenoceptor beta 1): score 0.58; CTD; 1 papers
- NPPA (natriuretic peptide A): score 0.52; CTD, GENOMICS_ENGLAND; 3 papers
- ADRB2 (adrenoceptor beta 2): score 0.51; CTD; 1 papers
- FAS (Fas cell surface death receptor): score 0.51; CTD; 1 papers
- SOD2 (superoxide dismutase 2): score 0.51; CTD; 2 papers
- EGFR (epidermal growth factor receptor): score 0.50; CTD; 1 papers
- LMNA (lamin A/C): score 0.50; CTD; 4 papers
- MYH7 (myosin heavy chain 7): score 0.49; CTD; 1 papers
- TNNI3 (troponin I3, cardiac type): score 0.43; CTD; 1 papers
- PSEN1 (presenilin 1): score 0.42; CTD; 1 papers
- ABCC9 (ATP binding cassette subfamily C member 9): score 0.42; GENOMICS_ENGLAND; 1 papers
- RAF1 (Raf-1 proto-oncogene, serine/threonine kinase): score 0.41; CTD; 1 papers
- ACTA1 (actin alpha 1, skeletal muscle): score 0.40; GENOMICS_ENGLAND; 2 papers
- PSEN2 (presenilin 2): score 0.40; CTD; 1 papers
- SDHA (succinate dehydrogenase complex flavoprotein subunit A): score 0.40; CTD; 0 papers
- ALMS1 (ALMS1 centrosome and basal body associated protein): score 0.40; CTD; 1 papers
- CD36 (CD36 molecule (CD36 blood group)): score 0.31; CTD; 1 papers
- NKX2-5 (NK2 homeobox 5): score 0.31; CTD; 1 papers
- CTNNB1 (catenin beta 1): score 0.31; CTD; 1 papers
- GPX1 (glutathione peroxidase 1): score 0.31; CTD; 1 papers
- ITGB1 (integrin subunit beta 1): score 0.31; CTD; 1 papers
- NR3C2 (nuclear receptor subfamily 3 group C member 2): score 0.31; CTD; 1 papers
- NPPB (natriuretic peptide B): score 0.31; CTD; 2 papers
- PKP2 (plakophilin 2): score 0.31; GENOMICS_ENGLAND; 1 papers
- SLC22A5 (solute carrier family 22 member 5): score 0.31; CTD; 1 papers
- WDR12 (WD repeat domain 12): score 0.31; CTD; 1 papers
- CAVIN4 (caveolae associated protein 4): score 0.31; GENOMICS_ENGLAND; 1 papers
- FASLG (Fas ligand): score 0.30; CTD; 1 papers
- ATM (ATM serine/threonine kinase): score 0.30; CTD; 1 papers
- CSF3 (colony stimulating factor 3): score 0.30; CTD; 1 papers
- FASN (fatty acid synthase): score 0.30; CTD; 1 papers
- RAC1 (Rac family small GTPase 1): score 0.30; CTD; 1 papers
- RENBP (renin binding protein): score 0.30; CTD; 1 papers
- SGCB (sarcoglycan beta): score 0.30; GENOMICS_ENGLAND; 1 papers
- SHBG (sex hormone binding globulin): score 0.30; CTD; 1 papers
- TCF7L2 (transcription factor 7 like 2): score 0.30; CTD; 1 papers
- UCP1 (uncoupling protein 1): score 0.30; CTD; 1 papers
- AXIN2 (axin 2): score 0.30; CTD; 1 papers
- CSRNP1 (cysteine and serine rich nuclear protein 1): score 0.30; CTD; 1 papers
- ABRA (actin binding Rho activating protein): score 0.30; CTD; 1 papers
- SIK1 (salt inducible kinase 1): score 0.30; CTD; 1 papers

Disease: Cardiomyopathy, Dilated
UMLS: C0007193
